microRNA set: TEX9
Species: Homo sapiens
Database: miEAA, miRTarBase mature

microRNAs (27):
hsa-miR-1199-5p, hsa-miR-1225-3p, hsa-miR-1233-3p, hsa-miR-1324, hsa-miR-144-3p, hsa-miR-183-5p, hsa-miR-2113, hsa-miR-218-5p, hsa-miR-2682-3p, hsa-miR-3194-3p, hsa-miR-4282, hsa-miR-4290, hsa-miR-4303, hsa-miR-4645-3p, hsa-miR-4687-5p, hsa-miR-4762-3p, hsa-miR-5001-3p, hsa-miR-5003-3p, hsa-miR-5010-3p, hsa-miR-513b-5p, hsa-miR-5197-5p, hsa-miR-519d-5p, hsa-miR-5691, hsa-miR-6751-3p, hsa-miR-6781-3p,
hsa-miR-6805-3p, hsa-miR-936
